GO term: methylglyoxal catabolic process
Species: Nakaseomyces glabratus CBS 138
Database: Gene Ontology annotations
Description: The chemical reactions and pathways resulting in the breakdown of methylglyoxal, CH3-CO-CHO, the aldehyde of pyruvic acid.
Identifier: GO:0051596
Synonyms: methylglyoxal breakdown; methylglyoxal catabolism; methylglyoxal degradation
Parent terms: is a methylglyoxal metabolic process; is a ketone catabolic process; is a aldehyde catabolic process; is a cellular detoxification of methylglyoxal
Aspect: biological process
Evidence codes: IEA electronic annotation

Genes annotated directly (1):
- GLO1 (lactoylglutathione lyase GLO1): acts upstream of or within, IEA
